GO term: vesicle uncoating
Species: Macaca mulatta
Database: Gene Ontology annotations
Description: The disaggregation of a vesicle coat into its constituent components, resulting in removal of the protein coat from a transport vesicle. Uncoating occurs after vesicle budding and can be coupled to vesicle docking and fusion with the target membrane.
Identifier: GO:0072319
Synonyms: vesicle coat disassembly
Parent terms: is a protein-containing complex disassembly; part of vesicle-mediated transport
Child terms with annotated genes: clathrin coat disassembly (4)
Aspect: biological process
Evidence codes: IEA electronic annotation

Genes annotated directly (1):
- SH3GL1 (SH3 domain containing GRB2 like 1, endophilin A2): involved in, IEA

Further genes annotated to more specific terms (4):
- DNAJC6 (DnaJ heat shock protein family (Hsp40) member C6)
- GAK (cyclin G associated kinase)
- HSPA8 (heat shock protein family A (Hsp70) member 8)
- LOC709412 (heat shock cognate 71 kDa protein-like)
